SCML4 (Scm polycomb group protein like 4)
Homo sapiens, ChEA3 tissue library, osteoblast

Content: genes co-expressed with the factor in samples of this tissue

Co-expressed genes (300):
IGFL4, MYLK3, TPH2, SLC28A2, NCMAP, ZNF483, EPPIN, GALR1, CCDC122, C4BPB, PDE6A, TMC2, INSL6, ZNF19, TMPRSS4, CCDC30, CTCFL, PPP5D1P, FGF13, AKR1B15, CFAP221, NOPCHAP1, OLA1P3, NDUFB9P1, KLRD1,
EYS, ZNF26, RDH16, SLFN12L, DIPK2B, NPAP1, HMGN1P12, FAM47E, GADL1, IGSF6, STK33, TOGARAM2, CYB5R4, ITK, FBXO15, RP11-346C16.6, ZNF670-ZNF695, YBX1P7, CAPS2, ZNF430, CCL16, TAC4, FCRL5, KIAA2012, USP8,
CD6, ZNF385C, TEX9, RP11-719K4.7, ANKLE1, ACSM2A, AL023806.1, CCDC169, FER1L5, REL, RP11-1023L17.2, ALOX12P2, RP11-124L9.2, APOL4, ANKRD36BP2, KCNV1, TCEANC, RPAP2, EFCAB12, HCAR1, IQCF3, HNRNPA1P54, AC008072.1, UNC80, SMAD2,
ASB4, HELB, RP11-169L17.3, GSTO2, RORC, ADGRF1, ACOXL, RP11-452D2.2, ASPA, ZNF382, HTN3, SLC22A25, CCDC125, RP11-111M22.2, ZNF675, ZNF891, FAM228B, ZNF383, ATP10B, DNAJC19P6, MYO15A, FRK, RP11-749H20.3, HYKK, HTN1,
CFAP69, ANXA13, ATP9B, KIR3DX1, ACSM2B, RP1-76C18.1, RP11-188P8.3, PTPN7, RP11-526A4.1, HLA-DQA1, ERVW-1, CHRNA7, CFAP107, SLC3A1, MGAT4C, TMEM236, IYD, MCF2L2, ZNF429, NRSN1, FAM135B, NCKAP1L, ABO, STK31, COX5BP3,
SLC14A2, NPFFR1, NUGGC, NUBPL, PRDM7, NWD1, ZNF850, TNFRSF9, MTO1, ATP5MGL, HTRA4, ZNF562, INMT, ODF2L, CYP1A2, ITGAX, SLC35E3, GDPGP1, GUSBP2, SLC6A2, ADH4, FTO, ZNF506, PARD6B, MRLN,
SLC16A10, SIDT1, DCDC1, AC109344.1, WDPCP, SSTR2, LRRC74B, ADGRG2, ATXN3, DNAH6, REDIC1, SPATA6L, OPHN1, POTEC, PLEKHD1, ARHGAP15, RP11-455G16.1, CSMD3, LILRB4, ZNF774, PIK3C2G, GOLGA2P5, IKZF3, IGHVII-20-3, SCIMP,
SULT1C5P, AL596220.1, ZBP1, ZNF611, GRHL2, ZNF766, RBPMSLP, CYP4F8, CNDP1, ADGRD2, ZBTB8B, SPN, ADGRE2, MPV17L, SACK1F, CYB5R5, PATE4, RGSL1, RP4-682E18.1, AP002962.1, KYNU, LINC02898, ASB3, SCG3, DLEU1,
FYB2, ABHD12B, EFCAB3, DPY19L2P2, SERPINA10, ZNF471, MTRFR, C12orf60, OR7D2, AGO1, MUC5B, STMND1, RP11-386I23.1, AL049794.1, MIPOL1, AGBL1, NIBAN3, RP5-1063M23.3, ADAM32, RPL21P122, MYORG, PCBD2, RP11-307A17.2, RP11-358L22.2, ABHD1,
MTPAP, IBA57, MEGF11, ZNF554, CASP10, TMEM213, RP11-492M19.3, NATP, LIN28A, CYP3A5, NOS1, PLIN5, AL645728.1, GULOP, RP11-234P3.4, RNFT2, GRAMD4P3, SACK1A, E2F3P2, LST1, C10orf53, GBP4, TMEM212, ETFBKMT, CHP2,
MYH7B, YES1, TTC7B, VWA5B1, SIGLEC8, MRPS17P1, SEC14L6, SLC24A4, ZNF445, RPS6KA5, SLC27A5, TRAPPC3L, F2RL3, TVP23A, SRGAP3, ABCB5, H4C14, SLC6A20, CDC20B, ORC4, RGR, FAM221A, PGBD4, CTD-2110K23.1, GCNT3,
LY9, SLC11A1, HSH2D, RP11-221H10.1, IL12RB1, HMGB3P18, CFTR, KIAA1328, METTL8, PTCHD1, CIAO2AP1, ZNF519, RP11-10O17.1, AC084290.2, ZDHHC15, MARCKSL1P2, FAM186A, UBE2Q2P2, RNF125, CFAP251, RP11-467I20.4, KRT18P1, ZNF200, RP11-536C10.3, OPRD1
